Organism: Schizosaccharomyces pombe
Source: Gene Ontology annotations
Aspect: cellular component
Evidence codes: IBA biological aspect of ancestor

Genes annotated directly (1):
- cam1 (calmodulin): is active in, IBA

Further genes annotated to more specific terms (2):
pcp1, ppc89

GO term: central plaque of spindle pole body
One of three laminate structures that form the spindle pole body; the central plaque is embedded in the nuclear envelope.
Identifier: GO:0005823
Parent terms: is a cellular anatomical structure; part of spindle pole body
Child terms with annotated genes: central plaque of mitotic spindle pole body (3)
